PKP3 (Homo sapiens): relations recorded in MSigDB transcription factor motif sets

PKP3 has its expression controlled by BACH1; GTF2A1; GTF2A2; HNF1A; HNF4A; JUN; MAZ; NKX2-1; NR1H4; PAX4; PITX2; PPARA; RORA; SP1; SREBF1; TCF3; TP53; VDR; VSX1.